tocainide
Homo sapiens, DSigDB

Evidence: PubChem bioassay activity

Targets (1):
- NLRP3 (NLR family pyrin domain containing 3)
